# gonad development

Organism: Caenorhabditis elegans
Source: Gene Ontology annotations
Aspect: biological process
Evidence codes: IEA electronic annotation; IGI genetic interaction; IMP mutant phenotype

The process whose specific outcome is the progression of the gonad over time, from its formation to the mature structure. The gonad is an animal organ that produces gametes; in some species it also produces hormones.

Genes annotated directly (56):
- cye-1 (G1/S-specific cyclin-E): involved in, IGI with cyd-1 PMID:16198291
- cacn-1 (Splicing factor Cactin): involved in, IMP PMID:20188721
- dre-1 (F-box domain-containing protein;F-box protein dre-1): involved in, IGI with daf-12 PMID:17336909
- hda-1 (Histone deacetylase 1): involved in, IMP PMID:11940660
- atp-2 (ATP synthase subunit beta, mitochondrial): involved in, IMP PMID:11410594
- lag-2 (Protein lag-2): involved in, IMP PMID:15282161
- xnp-1 (Transcriptional regulator ATRX homolog): involved in, IMP PMID:15649460
- hpl-2 (Chromobox protein homolog hpl-2): involved in, IGI with hpl-1 PMID:16905130; IMP PMID:16905130
- phb-1 (Mitochondrial prohibitin complex protein 1): involved in, IMP PMID:12794069; IEA
- hpl-1 (Chromobox protein homolog hpl-1): involved in, IGI with hpl-2 PMID:16905130
- dig-1 (Mesocentin): involved in, IMP PMID:2401010; IMP PMID:9486792
- riok-1 (Serine/threonine-protein kinase RIO1): involved in, IMP PMID:24929033
- rsp-1 (putative splicing factor, arginine/serine-rich 1): involved in, IGI with rsp-6 PMID:10747030
- bub-1 (Mitotic checkpoint serine/threonine-protein kinase bub-1): involved in, IMP (happens during WBls:0000109) PMID:19526056
- cog-1 (Homeobox domain-containing protein): involved in, IMP PMID:12482710
- pbrm-1 (Bromo domain-containing protein;HMG box domain-containing protein): involved in, IMP PMID:24402584
- ztf-16 (Zinc finger protein ztf-16): involved in, IGI with ehn-3 PMID:20026024
- ten-1 (EGF-like domain-containing protein;Teneurin-1;Tox-GHH domain-containing protein): involved in, IMP PMID:18632986
- pro-1 (Pre-rRNA-processing protein pro-1): involved in, IMP PMID:14973273; IMP PMID:16876152
- dpl-1 (Transcription factor dpl-1): involved in, IGI with cyd-1 PMID:16198291
- vrk-1 (Serine/threonine-protein kinase VRK1): involved in, IMP PMID:19679119
- polg-1 (DNA-directed DNA polymerase): involved in, IMP PMID:19181702
- ehn-3 (Zinc finger protein ehn-3): involved in, IGI with tra-1 PMID:15294864; IMP PMID:24402584
- spd-1 (Protein regulator of cytokinesis 1): involved in, IMP PMID:9649522
- rsp-2 (putative splicing factor, arginine/serine-rich 2): involved in, IGI with rsp-6 PMID:10906451
- hlh-2 (Helix-loop-helix protein hlh-2): involved in, IMP PMID:14660442; IMP PMID:15282161
- rsp-6 (putative splicing factor, arginine/serine-rich 6): involved in, IGI with rsp-1 PMID:10747030; IGI with rsp-2 PMID:10906451
- hmg-1.2 (High mobility group protein 1.2): involved in, IMP PMID:10197987
- ani-2 (Anillin-like protein 2): involved in, IMP PMID:15930113
- lin-5 (Spindle apparatus protein lin-5): involved in, IMP PMID:7262539
- gon-2 (LSDAT_euk domain-containing protein;Transient receptor potential channel): involved in, IMP PMID:9383054
- swsn-4 (SWI/SNF chromatin remodeling complex core catalytic subunit swsn-4): involved in, IMP PMID:24402584
- rbd-1 (RRM domain-containing protein): involved in, IMP PMID:14872060
- cyd-1 (G1/S-specific cyclin-D): involved in, IGI with lin-35, cki-2, cki-1, cki-2 PMID:16198291; IGI with cye-1 PMID:16198291; IGI with tra-1 (occurs in gonad) PMID:16198291; IGI with sys-1 PMID:16198291
- nuo-1 (NADH dehydrogenase): involved in, IMP PMID:11410594
- sys-1 (Beta-catenin homolog sys-1): involved in, IGI with cyd-1 PMID:16198291; IGI with cyd-1, sys-1 PMID:16198291
- csn-5 (COP9 signalosome complex subunit 5): involved in, IMP PMID:12435362
- fkh-6 (Forkhead transcription factor fkh-6): involved in, IGI with tra-1 (occurs in gonad) PMID:16198291
- par-3 (PDZ domain-containing protein;Partitioning defective protein 3): involved in, IMP PMID:15151982
- lin-26 (Transcription factor lin-26): involved in, IMP PMID:9671593
- elf-1 (ETS domain-containing protein): involved in, IGI with elf-1, cyd-1 PMID:16198291
- pkc-3 (Protein kinase C-like 3): involved in, IMP PMID:15151982
- gon-1 (A disintegrin and metalloproteinase with thrombospondin motifs gon-1;Peptidase M12B domain-containing protein): involved in, IMP PMID:10376599; IMP PMID:22419820
- par-6 (Partitioning defective protein 6): involved in, IMP PMID:15151982
- pfd-1 (putative prefoldin subunit 1): involved in, IMP PMID:18062952
- lin-35 (Retinoblastoma-like protein homolog lin-35): involved in, IGI with cyd-1 PMID:16198291
- nekl-3 (Serine/threonine-protein kinase nekl-3): involved in, IGI with nekl-2 (happens during WBls:0000027) PMID:25523392
- mcm-4 (DNA replication licensing factor mcm-4): involved in, IMP PMID:7262539
- phb-2 (Mitochondrial prohibitin complex protein 2): involved in, IMP PMID:12794069; IEA
- let-526 (ARID domain-containing protein): involved in, IMP PMID:24402584
- hnd-1 (Hand transcription factor 1): involved in, IMP PMID:24402584
- gon-4 (GON-4-like protein): involved in, IMP PMID:11112335; IMP PMID:16198291
- cki-1 (Cyclin-dependent kinase inhibitor 1): involved in, IGI with cki-2, cki-2, cyd-1, cki-2 PMID:16198291
- tra-1 (Sex-determining transformer protein 1): involved in, IGI with ehn-3 PMID:15294864; IGI with fkh-6 (occurs in gonad) PMID:16198291; IGI with cyd-1 (occurs in gonad) PMID:16198291
- lin-9 (Protein lin-9): involved in, IMP PMID:10974557
- mep-1 (MOG interacting and ectopic P-granules protein 1): involved in, IMP PMID:12088146

Further genes annotated to more specific terms (39):
- swsn-1 (SANT domain-containing protein;SWI/SNF complex subunit SMARCC2;SWIRM-assoc_1 domain-containing protein)
- mig-17 (Metalloprotease mig-17)
- cogc-8 (Conserved oligomeric Golgi complex subunit 8)
- cogc-1 (Conserved oligomeric Golgi complex subunit 1)
- pop-1 (Protein pop-1)
- mig-23 (Nucleoside-diphosphatase mig-23)
- git-1 (Arf-GAP domain-containing protein)
- unc-5 (Netrin receptor unc-5)
- ceh-22 (Homeobox domain-containing protein;Homeobox protein ceh-22)
- acin-1 (SAP domain-containing protein)
- gon-14 (HAT C-terminal dimerization domain-containing protein)
- gale-1 (UDP-glucose 4-epimerase)
- dcr-1 (Death-promoting deoxyribonuclease)
- cpz-1 (Cathepsin Z-1)
- dgn-1 (Dystroglycan 1)
- unc-40 (Netrin receptor unc-40)
- cogc-3 (Conserved oligomeric Golgi complex subunit 3;Conserved oligomeric Golgi complex subunit 3 C-terminal domain-containing protein)
- lim-7 (LIM/homeobox protein lim-7)
- ndc-80 (Kinetochore protein ndc-80)
- atx-2 (Ataxin-2 homolog;Sm domain-containing protein)
- pak-1 (Serine/threonine-protein kinase pak-1)
- cogc-4 (Conserved oligomeric Golgi complex subunit 4)
- nhr-67 (Nuclear hormone receptor family member nhr-67)
- ced-12 (Cell death abnormality protein 12)
- pix-1 (SH3 domain-containing protein)
- cogc-2 (Conserved oligomeric Golgi complex subunit 2)
- pax-3 (Paired box protein 3 homolog)
- iff-2 (Eukaryotic translation initiation factor 5A-2)
- sqv-7 (UDP-sugar transporter sqv-7)
- let-2 (Collagen alpha-2(IV) chain)
- cdk-4 (Cyclin-dependent kinase 4 homolog)
- nsun-1 (26S rRNA (cytosine-C(5))-methyltransferase nsun-1)
- unc-6 (Netrin unc-6)
- src-1 (Tyrosine protein-kinase src-1)
- cogc-6 (Conserved oligomeric Golgi complex subunit 6)
- max-2 (Serine/threonine-protein kinase max-2;non-specific serine/threonine protein kinase)
- hlh-25 (Helix-loop-helix protein 25)
- hlh-12 (Helix-loop-helix protein hlh-12)
- dsh-2 (DiSHevelled related)

Identifier: GO:0008406
Synonyms: gonadogenesis
Parent terms: is a animal organ development; is a reproductive structure development; part of development of primary sexual characteristics
Child terms with annotated genes: gonadal mesoderm development (1); male gonad development (6); female gonad development (4); gonad morphogenesis (38)
